Organism: Xenopus tropicalis
Source: Gene Ontology annotations
Aspect: molecular function
Evidence codes: IBA biological aspect of ancestor; IEA electronic annotation; ISS sequence or structural similarity

Genes annotated directly (4):
- wscd1 (WSC domain containing 1): enables, IEA; ISS
- sult5a1: enables, IBA
- LOC100486282: enables, IBA
- LOC100497264: enables, IBA

Genes annotated directly: enables, IEA (46):
- chst1
- chst15
- chst1l
- chst2
- chst3
- chst4
- chst5
- chst6
- chst7
- dsel (dermatan sulfate epimerase like)
- hs2st1 (heparan sulfate 2-O-sulfotransferase 1)
- hs3st1 (heparan sulfate-glucosamine 3-sulfotransferase 1)
- hs3st1l (heparan sulfate-glucosamine 3-sulfotransferase 1 like)
- hs3st2 (heparan sulfate-glucosamine 3-sulfotransferase 2)
- hs3st3a1 (heparan sulfate-glucosamine 3-sulfotransferase 3A1)
- hs3st3b1 (heparan sulfate glucosamine 3-O-sulfotransferase 3B1-like)
- hs3st5 (heparan sulfate-glucosamine 3-sulfotransferase 5)
- hs3st6 (heparan sulfate-glucosamine 3-sulfotransferase 6)
- hs6st1 (heparan sulfate 6-O-sulfotransferase 1)
- hs6st2 (heparan sulfate 6-O-sulfotransferase 2)
- hs6st3 (heparan sulfate 6-O-sulfotransferase 3)
- LOC100145082 (uncharacterized LOC100145082)
- LOC100486268
- LOC100487424
- LOC100493528
- LOC100497405
- LOC116407545
- LOC116407546
- LOC116407547
- LOC116407548
- LOC116407726 (uncharacterized LOC116407726)
- LOC779590 (uncharacterized LOC779590)
- ndst1 (N-deacetylase/N-sulfotransferase (heparan glucosaminyl) 1)
- ndst2 (N-deacetylase/N-sulfotransferase (heparan glucosaminyl) 2)
- ndst3 (N-deacetylase/N-sulfotransferase (heparan glucosaminyl) 3)
- ndst4 (N-deacetylase/N-sulfotransferase (heparan glucosaminyl) 4)
- sult1a1
- sult1b1
- sult1c1
- sult1c1.2
- sult1c2
- sult1c4
- sult1e1
- sult6b1.6
- XB5843062
- XB986081

Genes annotated directly: enables, IEA; IBA (22):
LOC100497654, sult6b1.5, sult6b1.3, chst10, sult2b1, sult6b1.2, chst13, sult4a1, ust, sult2a1, chst11, chst9l, chst9l.4, LOC100498051, chst12, chst14, sult6b1l, XB5850668, XB5897337, LOC100038305, chst8, sult6b1.4

Further genes annotated to more specific terms (14):
- axin1 (axin 1)
- gal3st1 (galactose-3-O-sulfotransferase 1)
- gal3st2 (galactose-3-O-sulfotransferase 2)
- gal3st3 (galactose-3-O-sulfotransferase 3)
- gal3st4 (galactose-3-O-sulfotransferase 4, gene 1)
- gal3st4.2 (galactose-3-O-sulfotransferase 4, gene 2)
- gal3st4.3 (galactose-3-O-sulfotransferase 4, gene 3)
- gal3st4.4 (galactose-3-O-sulfotransferase 4, gene 4)
- gal3st4.5 (galactose-3-O-sulfotransferase 4, gene 5)
- gal3st4.6 (galactose-3-O-sulfotransferase 4, gene 6)
- LOC100497516
- LOC116408044
- tpst1
- tpst2

GO term: sulfotransferase activity
Catalysis of the transfer of a sulfate group from 3'-phosphoadenosine 5'-phosphosulfate to the hydroxyl group of an acceptor, producing the sulfated derivative and 3'-phosphoadenosine 5'-phosphate.
Identifier: GO:0008146
Synonyms: sulphotransferase activity
Parent terms: is a transferase activity, transferring sulphur-containing groups
Child terms with annotated genes: N-acetylglucosamine 6-O-sulfotransferase activity (8); aryl sulfotransferase activity (17); protein-tyrosine sulfotransferase activity (2); N-acetylgalactosamine 4-sulfate 6-O-sulfotransferase activity (1); galactose 3-O-sulfotransferase activity (9); proteoglycan sulfotransferase activity (18)
